Organism: Homo sapiens
Source: miEAA, miRTarBase mature

microRNAs (13):
hsa-miR-3121-5p hsa-miR-6809-3p hsa-miR-196a-5p hsa-miR-942-5p hsa-miR-627-3p hsa-miR-1193 hsa-miR-21-5p hsa-miR-432-3p hsa-miR-335-5p hsa-miR-6796-3p hsa-miR-4753-3p hsa-miR-5004-3p hsa-miR-130b-5p

microRNA set: RALGPS2
